Organism: Mus musculus
Source: MSigDB 2026.2.Mm, Mammalian Phenotype Ontology

Members (15):
Abcb1a, Btnl1, Btnl6, Ccl25, Ccr10, Ccr9, Cd247, Cyrib, Gpr18, Ikzf1, Il15, Il15ra, Il2rg, Lck, Ptprc

Gene list: MP_DECREASED_GAMMA_DELTA_INTRAEPITHELIAL_T_CELL_NUMBER
reduced number of a gamma-delta T cell present in columnar epithelia such as in the gastrointestinal tract; intraepithelial T cells often have distinct developmental pathways and activation requirements
Exact source: MP:0008351
